# PMC4615388-krnb-12-07-1044194.nxml--top 20 Ranked Speeded-Up mRNAs

Organism: Homo sapiens
Source: Enrichr library Rummagene signatures
Set type: gene sets mined from supplementary tables of open-access papers
Resource: https://rummagene.com/

Labelled up (40):
ANAPC13 AP1S1 ARFGAP2 CDC42SE2 CFL1 CTPS1 DAD1 DDX24 DLST DPF2 DPP3 DPY30 EFTUD2 FLII GOT2 GRK3 GTPBP1 INSIG2 KPNA2 METTL3 MLF2 NDFIP1 NMT1 NR1H2 NT5DC1
NUSAP1 PAIP2 PES1 PLK1 POLR2K POMP RAB10 RAB5C RBM22 SF3A1 SRI TAF12 TMEM50A TRAPPC1 UBE2A

Study: PMC4615388
